response to trehalose-6-phosphate
Arabidopsis thaliana, Gene Ontology annotations

Any process that results in a change in state or activity of a cell or an organism (in terms of movement, secretion, enzyme production, gene expression, etc.) as a result of a trehalose-6-phosphate stimulus.

Identifier: GO:0080094
Synonyms: response to trehalose-6-phosphate stimulus
Parent terms: is a response to organophosphorus; is a response to oxygen-containing compound
Aspect: biological process
Evidence codes: IEP expression pattern

Genes annotated directly (1):
- ADK1: acts upstream of or within, IEP PMID:19193861
